Organism: Rattus norvegicus
Source: Gene Ontology annotations
Aspect: biological process
Evidence codes: IBA biological aspect of ancestor; IDA direct assay; IEA electronic annotation; IMP mutant phenotype; ISO sequence orthology; ISS sequence or structural similarity

Genes annotated directly (11):
- Scn5a (sodium voltage-gated channel alpha subunit 5): acts upstream of or within, ISO | involved in, IMP (part of membrane depolarization during cardiac muscle cell action potential) PMID:29457789; IEA
- Slc8a1 (solute carrier family 8 member A1): involved in, IDA PMID:11916852; ISO
- Slc34a1 (solute carrier family 34 member 1): involved in, IDA PMID:8327470
- Slc5a6 (solute carrier family 5 member 6): involved in, IEA
- Slc9a1 (solute carrier family 9 member A1): involved in, IBA; IEA; ISO
- Hcn2 (hyperpolarization activated cyclic nucleotide gated potassium and sodium channel 2): involved in, IDA PMID:21796099; IEA; ISO
- Scnn1b (sodium channel epithelial 1 subunit beta): involved in, IDA PMID:16356937; IDA PMID:17562820; IEA; ISO
- Scnn1g (sodium channel epithelial 1 subunit gamma): involved in, IDA PMID:16356937; IDA PMID:17562820; IEA; ISO
- Slc9a3 (solute carrier family 9 member A3): involved in, ISS; IBA; ISO
- Asic5 (acid sensing ion channel subunit family member 5): involved in, IMP PMID:34549327
- Scnn1a (sodium channel epithelial 1 subunit alpha): involved in, IDA PMID:16356937; IDA PMID:17562820; IEA; ISO

Genes annotated directly: involved in, IBA (7):
Slc9a2 Slc9a6 Slc9c2 Slc9a4 Slc9c1 Slc9a9 Slc9a5

Genes annotated directly: involved in, ISO (6):
Slc6a1, Slc5a2, Slc5a1, Slc12a2, Trpm4, Hcn4

Complexes and other annotated entities (1):
- Amiloride-sensitive sodium channel complex, alpha-beta-gamma: involved in, IDA PMID:17562820

GO term: sodium ion import across plasma membrane
The directed movement of sodium ions from outside of a cell, across the plasma membrane and into the cytosol.
Identifier: GO:0098719
Synonyms: sodium import; sodium ion import into cell
Parent terms: is a sodium ion transmembrane transport; is a inorganic cation import across plasma membrane
